Relations of Homo sapiens JAM3 in MSigDB transcription factor motif sets, through Pathway Commons

JAM3 has its expression controlled by FOXA1; HSF1; LEF1; POU2F1; SOX5.